Organism: Homo sapiens
Source: Harmonizome dataset Pathway Commons Protein-Protein Interactions
Set type: interacting protein
Association: protein-protein associations from low-throughput or high-throughput protein-protein interaction data
Measurement: association by data aggregation

Genes (266):
RPS25 RPL27A YWHAG DYNC1H1 POTEKP RPL22 C1QBP CAPZA1 SHC1 SPTAN1 HTATSF1 POLR1B KMT5C MCM7 SSB MAP1B DNAJA1 GRM7 NAP1L1 H2AC21 UBL4A RPL15 GAPDH RPS3 HNRNPM
PPP1R12A CLTA TUBB3 DHX9 PPP1CA CSNK2A1 TAB1 NKTR ERH HSP90AA1 MATR3 CAPN1 G3BP2 TUBB6 RPL7 PPP2R1A DHX15 OFD1 TUBA1B SF3B3 IKBKG ACTB RPN2 RBM10 TUBB2A
LEO1 NOP10 EEF2 SDC3 RPL18 BOLA2 CLTB H4C6 ARHGEF6 UBC RPS7 EIF2AK4 DCD SPG7 PKM H2BC7 HNRNPC SERBP1 MOB1A P4HB ARHGAP21 ARR3 CDK7 YWHAB RPL28
CLIC1 VIM RAB11FIP5 TMOD3 WDR77 NAA10 CAD CSNK1A1L RPL6 DKC1 ACTBL2 IQGAP1 CTNND1 HNRNPD SCYL2 TUBA1C SF3B1 PPM1A S100A2 HNRNPUL2 CAMK2D PABPC1 HSPD1 CLNS1A CAPZA2
RPL3 EEF1A1 TNKS RPL11 CFL1 EIF4B RPL23A ACTG2 H1-10 RPL23 YWHAE RPS4Y1 PTBP1 SPIN3 H2BC17 HSPA5 SPIN1 DDX1 TUBB4B GSN MYH14 RPS3A RPS8 MYO1C UBR5
MYH9 FLNA ILF3 TUBA3C THRAP3 NPM1 RPLP0 DGKZ RPS13 SFPQ HNRNPH2 IGSF8 CBX5 XRCC5 VPS35 SPINDOC MYH10 RPS18 PPP2CA TCP1 MYC MCM3 TUBA1A GTF2I LGR4
PFKP YWHAH TUBB4A PFKFB3 EFTUD2 SAG RANGAP1 RPS5 CCT6A PABPC4 YBX1 SIAH1 MFAP4 ARPC5L PABPC3 RPS17 PRMT1 CTPS1 RPS6 RPL21 RPS15A SNRPD1 TUFM TUBB IGF2BP1
DGKE MAPK1 BCLAF1 H2AC7 HNRNPU PPM1B KCNAB1 CDK13 NUCLEOLIN CALM1 YWHAQ AP3D1 HSP90AB1 WDR26 CAPNS1 RPL7A HTR7 SLC25A3 DBN1 HNRNPF CLIP1 SPTBN1 STK38 YBX3 RPL14
MEPCE CHUK NOLC1 HNRNPR HSPA1B HSPA1L CD81 RPLP1 TRPV4 SLC25A5 SRRM2 HDAC2 PRMT5 UBB CTNNA1 HNRNPA1 UBA52 MYL6 HNRNPH1 DDX3X TRIM28 LIMA1 NONO RPS19 CDK3
RPLP2 HSPA8 HDAC6 AP2B1 CBX3 HNRNPA0 LBR SF3B2 HNRNPK FASN XRCC6 NOP56 CPNE1 SUPT16H WBP4 POLR1A ARRB2 H3-4 AP2A1 TCOF1 MYLK2 ACTC1 RPL30 RPL31 SDHA
PXN ZRANB2 CTTN TUBB1 POLR1F EEF1A2 TUBA4A H1-1 COPRS RPS11 ANXA2 FBL SNRPD2 ALYREF RPL12 ARRB1

Gene set: TUBA8
tubulin, alpha 8. This gene encodes a member of the alpha tubulin protein family. Alpha tubulins are one of two core protein families (alpha and beta tubulins) that heterodimerize and assemble to form microtubules. Mutations in this gene are associated with polymicrogyria and optic nerve hypoplasia. Alternate splicing results in multiple transcript variants. [provided by RefSeq, Jul 2010] (NCBI Entrez Gene Database, 51807)
Link: http://www.ncbi.nlm.nih.gov/gene/51807
